Gene set: PMC6888893-41422 2019 228 MOESM6 ESM.xlsx-genes Correlated With RUNX1-Table S1 - Genes Correlated With RUNX1 In aECs Related To Fig 2 RUNX1
Species: Homo sapiens
Database: Enrichr library Rummagene transcription factors
Study: PMC6888893
Set type: gene sets mined from supplementary tables of open-access papers
Resource: https://rummagene.com/

Genes (117):
- ADNP2 (ADNP homeobox 2)
- ANGPT1 (angiopoietin 1)
- ANP32B (acidic nuclear phosphoprotein 32 family member B)
- BACH1 (BTB domain and CNC homolog 1)
- BCL7A (BAF chromatin remodeling complex subunit BCL7A)
- BTBD2 (BTB domain containing 2)
- CCNB1IP1 (cyclin B1 interacting protein 1)
- CCT5 (chaperonin containing TCP1 subunit 5)
- CEBPB (CCAAT enhancer binding protein beta)
- CNBP (CCHC-type zinc finger nucleic acid binding protein)
- DCXR (dicarbonyl and L-xylulose reductase)
- DNAJB1 (DnaJ heat shock protein family (Hsp40) member B1)
- DVL3 (dishevelled segment polarity protein 3)
- EEF1B2 (eukaryotic translation elongation factor 1 beta 2)
- EHMT2 (euchromatic histone lysine methyltransferase 2)
- EIF3E (eukaryotic translation initiation factor 3 subunit E)
- FAIM (Fas apoptotic inhibitory molecule)
- FBRSL1 (fibrosin like 1)
- FBXO17 (F-box protein 17)
- FGFRL1 (fibroblast growth factor receptor like 1)
- FKBP4 (FKBP prolyl isomerase 4)
- FXR1 (FMR1 autosomal homolog 1)
- GNL3L (G protein nucleolar 3 like)
- HELZ2 (helicase with zinc finger 2)
- HMGA1 (high mobility group AT-hook 1)
- HNRNPA1 (heterogeneous nuclear ribonucleoprotein A1)
- HNRNPA1L2 (heterogeneous nuclear ribonucleoprotein A1 like 2)
- HNRNPA1L3 (heterogeneous nuclear ribonucleoprotein A1 like 3)
- HSP90AB1 (heat shock protein 90 alpha family class B member 1)
- HSP90AB3P (heat shock protein 90 alpha family class B member 3, pseudogene)
- HSPB2 (heat shock protein family B (small) member 2)
- IL33R (interleukin 33 receptor)
- INTS6L (integrator complex subunit 6 like)
- KCTD2 (potassium channel tetramerization domain containing 2)
- KHSRP (KH-type splicing regulatory protein)
- KLHL13 (kelch like family member 13)
- KPNA6 (karyopherin subunit alpha 6)
- LPIN2 (lipin 2)
- LTA4H (leukotriene A4 hydrolase)
- LYRM4 (LYR motif containing 4)
- MACROH2A2 (macroH2A.2 histone)
- MIS18A (MIS18 kinetochore protein A)
- MMP9 (matrix metallopeptidase 9)
- MND1 (meiotic nuclear divisions 1)
- MNT (MAX network transcriptional repressor)
- MTAP (methylthioadenosine phosphorylase)
- MTARC1 (mitochondrial amidoxime reducing component 1)
- MYB (MYB proto-oncogene, transcription factor)
- MYCN (MYCN proto-oncogene, bHLH transcription factor)
- NCOA7 (nuclear receptor coactivator 7)
- NOL8 (nucleolar protein 8)
- NOP14 (NOP14 nucleolar protein)
- NPM1 (nucleophosmin 1)
- NUCLEOLIN (nucleolin multifunctional protein)
- NUP107 (nucleoporin 107)
- PABPC1 (poly(A) binding protein cytoplasmic 1)
- PABPC3 (poly(A) binding protein cytoplasmic 3)
- PABPC4 (poly(A) binding protein cytoplasmic 4)
- PDE8B (phosphodiesterase 8B)
- PGAP2 (post-GPI attachment to proteins 2)
- PLEKHH3 (pleckstrin homology, MyTH4 and FERM domain containing H3)
- PPP2CB (protein phosphatase 2 catalytic subunit beta)
- PRKCE (protein kinase C epsilon)
- RABL2A (RAB, member of RAS oncogene family like 2A)
- RABL2B (RAB, member of RAS oncogene family like 2B)
- RACK1 (receptor for activated C kinase 1)
- RAD21 (RAD21 cohesin complex component)
- RLF (RLF zinc finger)
- RPL10A (ribosomal protein L10a)
- RPL11 (ribosomal protein L11)
- RPL14 (ribosomal protein L14)
- RPL18 (ribosomal protein L18)
- RPL22 (ribosomal protein L22)
- RPL23 (ribosomal protein L23)
- RPL23A (ribosomal protein L23a)
- RPL29 (ribosomal protein L29)
- RPL32 (ribosomal protein L32)
- RPL36 (ribosomal protein L36)
- RPL36A (ribosomal protein L36a)
- RPL37A (ribosomal protein L37a)
- RPL37AP8 (ribosomal protein L37a pseudogene 8)
- RPL5 (ribosomal protein L5)
- RPL6 (ribosomal protein L6)
- RPL7A (ribosomal protein L7a)
- RPL9 (ribosomal protein L9)
- RPLP0 (ribosomal protein lateral stalk subunit P0)
- RPLP0P6 (ribosomal protein lateral stalk subunit P0 pseudogene 6)
- RPS10 (ribosomal protein S10)
- RPS15A (ribosomal protein S15a)
- RPS2 (ribosomal protein S2)
- RPS20 (ribosomal protein S20)
- RPS24 (ribosomal protein S24)
- RPS3 (ribosomal protein S3)
- RPS4X (ribosomal protein S4 X-linked)
- RPS8 (ribosomal protein S8)
- RPS9 (ribosomal protein S9)
- RPSA (ribosomal protein SA)
- RPSA2 (ribosomal protein SA 2)
- RSL1D1 (ribosomal L1 domain containing 1)
- RUNX1 (RUNX family transcription factor 1)
- SEC31B (SEC31 homolog B, COPII component)
- SETD2 (SET domain containing 2, histone lysine methyltransferase)
- SLMAP (sarcolemma associated protein)
- SPOCK3 (SPARC (osteonectin), cwcv and kazal like domains proteoglycan 3)
- SPRY2 (sprouty RTK signaling antagonist 2)
- ST13 (ST13 Hsp70 interacting protein)
- ST13P4 (ST13, Hsp70 interacting protein pseudogene 4)
- ST13P5 (ST13, Hsp70 interacting protein pseudogene 5)
- SUCO (SUN domain containing ossification factor)
- SUV39H2 (SUV39H2 histone lysine methyltransferase)
- TFDP2 (transcription factor Dp-2)
- THOC5 (THO complex subunit 5)
- TKFC (triokinase and FMN cyclase)
- TKT (transketolase)
- URB1 (URB1 ribosome biogenesis factor)
- USPL1 (ubiquitin specific peptidase like 1)
- ZMAT1 (zinc finger matrin-type 1)
